Organism: Homo sapiens
Source: Enrichr library Rummagene signatures
Set type: gene sets mined from supplementary tables of open-access papers
Resource: https://rummagene.com/

Labelled down (28):
APEX1 ARMCX3 COL6A2 CPA3 IL2RB KIR2DL1 KIR2DL2 KIR2DL3 KIR2DL4 KIR2DL5A KIR2DL5B KIR2DP1 KIR2DS1 KIR2DS2 KIR2DS3 KIR2DS4 KIR2DS5 KIR3DL1 KIR3DL2 KIR3DL3 KIR3DP1 KIR3DS1 KLRB1 LDLRAP1 MYOM2
PRF1 SH2D1B SPON2

Gene set: PMC8293522-12865 2021 Article 439.Nxml--Down-Regulated mRNA
Study: PMC8293522
